# PMC2927952__F3

Organism: Homo sapiens
Source: Harmonizome dataset PFOCR Pathway Figure Associations 2023
Set type: pathway

Insulin signaling pathway from PathVisio (Pathway Figure Optical Character Recognition, )

Genes (17):
ACACA, PCK2, PFKP, INS, FBP1, AKT1, PRKCI, PRKAG1, INSR, PRKAA2, FASN, PRKCZ, PRKAA1, IRS1, SREBF1, G6PC1, ACACB

Study: PMC2927952
Link: https://pfocr.wikipathways.org/figures/PMC2927952__F3.html
